microRNA set: Chronic pain
Species: Rattus norvegicus
Database: miEAA, MNDR precursor

microRNAs (29):
rno-let-7i rno-mir-1 rno-mir-101a rno-mir-106b rno-mir-130a rno-mir-133b rno-mir-141 rno-mir-143 rno-mir-145 rno-mir-146b rno-mir-155 rno-mir-181a-1 rno-mir-183 rno-mir-187 rno-mir-193b rno-mir-19a rno-mir-21 rno-mir-325 rno-mir-33 rno-mir-335 rno-mir-339 rno-mir-345 rno-mir-3559 rno-mir-3583 rno-mir-381
rno-mir-410 rno-mir-411 rno-mir-541 rno-mir-96
